# wrinkled skin

Organism: Mus musculus (genes given as human orthologs)
Source: Harmonizome dataset MPO Gene-Phenotype Associations
Set type: phenotype
Association: gene-phenotype associations from phenotyping studies of knockout mice
Measurement: association by various assays depending on phenotype

The presence of an increased degree of wrinkling (irregular folds and indentations) of the skin as compared with age-related norms. (Human Phenotype Ontology, HP_0100678)

Genes (22):
EN1 CBS MYBL1 HR SCD ZDHHC13 ST14 CLDN7 ASPRV1 TP63 OTC TGM1 C8orf44-SGK3 FOXN1 SP6 KCNJ1 CASK ASS1 DSG4 GBA1 PLAGL1 CLDN1

Link: http://www.informatics.jax.org/searches/Phat.cgi?id=MP:0001211
